Organism: Homo sapiens
Source: Harmonizome dataset GO Molecular Function Annotations 2023
Set type: molecular function
Association: gene-molecular function associations from curated gene annotations
Measurement: association by literature curation

Genes (49):
- ABL1 (ABL proto-oncogene 1, non-receptor tyrosine kinase)
- ABL2 (ABL proto-oncogene 2, non-receptor tyrosine kinase)
- ABO (ABO, alpha 1-3-N-acetylgalactosaminyltransferase and alpha 1-3-galactosyltransferase)
- ADCY2 (adenylate cyclase 2)
- ADPRM (ADP-ribose/CDP-alcohol diphosphatase, manganese dependent)
- ARG1 (arginase 1)
- ARG2 (arginase 2)
- ATP13A2 (ATPase cation transporting 13A2)
- B4GALT1 (beta-1,4-galactosyltransferase 1)
- B4GALT7 (beta-1,4-galactosyltransferase 7)
- DYRK2 (dual specificity tyrosine phosphorylation regulated kinase 2)
- ENDOU (endonuclease, poly(U) specific)
- EXD2 (exonuclease 3'-5' domain containing 2)
- FAM20C (FAM20C golgi associated secretory pathway kinase)
- FEN1 (flap structure-specific endonuclease 1)
- GALNT1 (polypeptide N-acetylgalactosaminyltransferase 1)
- GALNT2 (polypeptide N-acetylgalactosaminyltransferase 2)
- GALNT3 (polypeptide N-acetylgalactosaminyltransferase 3)
- GALNT4 (polypeptide N-acetylgalactosaminyltransferase 4)
- GYG1 (glycogenin 1)
- HMGCL (3-hydroxy-3-methylglutaryl-CoA lyase)
- IMPA1 (inositol monophosphatase 1)
- LARGE1 (LARGE xylosyl- and glucuronyltransferase 1)
- LARGE2 (LARGE xylosyl- and glucuronyltransferase 2)
- ME1 (malic enzyme 1)
- MGAT1 (alpha-1,3-mannosyl-glycoprotein 2-beta-N-acetylglucosaminyltransferase)
- MGAT2 (alpha-1,6-mannosyl-glycoprotein 2-beta-N-acetylglucosaminyltransferase)
- MGAT5 (alpha-1,6-mannosylglycoprotein 6-beta-N-acetylglucosaminyltransferase)
- MGAT5B (alpha-1,6-mannosylglycoprotein 6-beta-N-acetylglucosaminyltransferase B)
- MPPE1 (metallophosphoesterase 1)
- MPPED2 (metallophosphoesterase domain containing 2)
- MTPAP (mitochondrial poly(A) polymerase)
- NEK4 (NIMA related kinase 4)
- NUDT16 (nudix hydrolase 16)
- NUDT8 (nudix hydrolase 8)
- PAPOLA (poly(A) polymerase alpha)
- PCK1 (phosphoenolpyruvate carboxykinase 1)
- PCK2 (phosphoenolpyruvate carboxykinase 2, mitochondrial)
- PIM1 (Pim-1 proto-oncogene, serine/threonine kinase)
- POMGNT1 (protein O-linked mannose N-acetylglucosaminyltransferase 1 (beta 1,2-))
- PPM1M (protein phosphatase, Mg2+/Mn2+ dependent 1M)
- PRIMPOL (primase and DNA directed polymerase)
- SOD2 (superoxide dismutase 2)
- TDP2 (tyrosyl-DNA phosphodiesterase 2)
- WRN (WRN RecQ like helicase)
- XPNPEP1 (X-prolyl aminopeptidase 1)
- XPNPEP3 (X-prolyl aminopeptidase 3)
- XXYLT1 (xyloside xylosyltransferase 1)
- XYLT2 (xylosyltransferase 2)

Set: manganese ion binding
Interacting selectively and non-covalently with manganese (Mn) ions. (Gene Ontology, GO_0030145)
Link: http://amigo.geneontology.org/amigo/term/GO:0030145
